# ICD10:K3

Organism: Homo sapiens
Source: DISEASES (Jensen lab), knowledge channel; confidence from 1 to 5

Genes annotated directly (2):
- CTNNA1 (catenin alpha 1): confidence 5, MedlinePlus
- CDH1 (cadherin 1): confidence 5, MedlinePlus
